Organism: Drosophila melanogaster
Source: Gene Ontology annotations
Aspect: cellular component
Evidence codes: IBA biological aspect of ancestor; IDA direct assay; IEA electronic annotation; IMP mutant phenotype; ISS sequence or structural similarity

Genes annotated directly (64):
- Apc2 (Adenomatous polyposis coli 2): located in, IDA PMID:17470283
- armi (armitage): located in, IDA PMID:16413491
- bsk (basket): located in, IDA PMID:20035736
- CadN (Cadherin-N): located in, IDA PMID:19343204; IEA
- CaMKII (Calcium/calmodulin-dependent protein kinase II): located in, IDA PMID:16413491
- Cdk5alpha (Cdk5 activator-like protein): located in, IDA PMID:10837225
- CG4537 (uncharacterized protein): is active in, IBA | located in, ISS
- Dnai2 (dynein, axonemal, intermediate chain 2): located in, IDA PMID:26608786
- drl (derailed): located in, IDA PMID:17934456
- Dscam1 (Down syndrome cell adhesion molecule 1): located in, IDA PMID:17482551; IEA
- DZIP1 (DZIP1): located in, IDA PMID:31821146
- EcR (Ecdysone receptor): located in, IMP PMID:16210248
- Efhc1.1 (EF-hand domain containing 1.1): located in, IDA PMID:21835885
- ena (enabled): located in, IDA PMID:16003769
- Fam92 (Fam92): located in, IDA PMID:31821146
- fra (frazzled): located in, IDA PMID:12592406
- fry (furry): located in, IDA PMID:15479641
- futsch (futsch): is active in, IBA | located in, IDA PMID:17646657
- Gr21a (Gustatory receptor 21a): is active in, IBA | located in, IDA PMID:16402857
- Gr33a (Gustatory receptor 33a): is active in, IBA | located in, IDA PMID:19765987
- Gr66a (Gustatory receptor 66a): is active in, IBA | located in, IDA PMID:16979558
- heca (headcase): located in, IDA PMID:23197702
- homer (homer): is active in, IBA | located in, IDA PMID:11784787; IDA PMID:17470283
- Ir75a (Ionotropic receptor 75a): located in, IDA PMID:27776356; IEA
- Lis-1 (Lissencephaly-1): located in, IDA PMID:11056531
- LRP1 (LDL receptor protein 1): located in, IDA PMID:31955847
- Mmp1 (Matrix metalloproteinase 1): located in, IMP PMID:16210248
- Mmp2 (Matrix metalloproteinase 2): located in, IMP PMID:16210248
- mtt (mangetout): located in, IDA PMID:19564899
- mys (myospheroid): located in, IDA PMID:26853303
- nAChRalpha7 (nicotinic Acetylcholine Receptor alpha7): located in, IDA PMID:16494528
- Nak (Numb-associated kinase): located in, IDA PMID:22017988
- Neurochondrin (neurochondrin): is active in, IBA | located in, ISS
- nompC (no mechanoreceptor potential C): located in, IDA PMID:23222543
- Nrg (Neuroglian): located in, IDA PMID:23658195
- nudE (nudE): located in, IDA PMID:25908857
- Or22a (Odorant receptor 22a): located in, IDA PMID:12628173
- Or22b (Odorant receptor 22b): located in, IDA PMID:12628173
- Or23a (Odorant receptor 23a): located in, IDA PMID:10903570
- Or47a (Odorant receptor 47a): located in, IDA PMID:27686128
- Or83a (Odorant receptor 83a): located in, IDA PMID:15339651
- Orco (Odorant receptor co-receptor): located in, IDA PMID:16402857; IMP PMID:26416146; IDA PMID:27686128
- path (pathetic): located in, IDA PMID:26063572; IEA
- Pka-C1 (Protein kinase, cAMP-dependent, catalytic subunit 1): located in, IDA PMID:25017992
- PlexB (Plexin B): located in, IDA PMID:26853303
- plum (plum): located in, IDA PMID:23664613
- Rdl (Resistant to dieldrin): located in, IDA PMID:18093529; IEA
- Ret (Ret oncogene): located in, IDA PMID:25764303
- robo1 (roundabout 1): located in, IDA PMID:12592406
- rpk (ripped pocket): located in, IDA PMID:23103192
- Rpn8 (Regulatory particle non-ATPase 8): located in, IMP PMID:16210248
- smo (smoothened): is active in, IBA | located in, IDA PMID:24768000
- Snmp1 (Sensory neuron membrane protein 1): located in, IDA PMID:18653762
- stum (stumble): located in, IDA PMID:24626929; IEA
- tau (tau): located in, IDA PMID:20881132
- tilB (touch insensitive larva B): located in, IDA PMID:20215474; IEA
- Timp (Tissue inhibitor of metalloproteases): located in, IMP PMID:16210248
- Tmc (Transmembrane channel-like): located in, IMP PMID:27478019; IEA
- trc (tricornered): located in, IDA PMID:15479641
- trpl (transient receptor potential-like): located in, IDA PMID:24013593; IEA
- Uba1 (Ubiquitin activating enzyme 1): located in, IMP PMID:16210248
- unc-104 (uncoordinated-104): located in, IDA PMID:24558258; IEA
- usp (ultraspiracle): located in, IMP PMID:16210248
- Wnt5 (Wnt oncogene analog 5): located in, IDA PMID:17934456

Genes annotated directly: is active in, IBA (64):
5-HT1A, 5-HT1B, 5-HT2A, 5-HT2B, 5-HT7, Cbp53E, CG13531, CG4975, CG9288, cin, Dop1R1, Gr10a, Gr10b, Gr22a, Gr22b, Gr22c, Gr22d, Gr22e, Gr22f, Gr23a, Gr28a, Gr28b, Gr2a, Gr32a, Gr36a,
Gr36b, Gr36c, Gr39a, Gr39b, Gr43a, Gr47a, Gr47b, Gr57a, Gr58a, Gr58b, Gr58c, Gr59a, Gr59b, Gr59c, Gr59d, Gr59e, Gr59f, Gr63a, Gr68a, Gr77a, Gr85a, Gr89a, Gr8a, Gr93a, Gr93b,
Gr93c, Gr93d, Gr94a, Gr97a, Gr98a, Gr98b, Gr98c, Gr98d, Gr9a, mAChR-A, mAChR-B, Oamb, Sarm, Spn

Genes annotated directly: located in, IEA (16):
- btz (barentsz)
- Cdep (Chondrocyte-derived ezrin-like domain containing protein)
- Cortactin (cortactin)
- fne (found in neurons)
- HDAC6 (Histone deacetylase 6)
- Ir25a (Ionotropic receptor 25a)
- Ir75b (Ionotropic receptor 75b)
- Ir75c (Ionotropic receptor 75c)
- Lamp1 (Lamp1)
- me31B (maternal expression at 31B)
- orb2 (orb2)
- rogdi (rogdi)
- Shal (Shaker cognate l)
- SIDL (Shal Interactor of Di-Leucine Motif)
- spn-F (spn-F)
- Trpgamma (Transient receptor potential cation channel gamma)

Further genes annotated to more specific terms (80):
X11L RhoGAP1A Or85c Or69a Or19a Or71a Or30a Or83c Or67c Or47b Or33c stau CG8916 Or10a Or49b Or94a Or13a Or94b Or33b Or43b Or67a Or7a Or98a Sac1 Or22c
Or43a Prosap shrb Ir8a Ir76a Or59a Or98b Or85f Or45a Or67b Kif3C Or88a Or35a ppk26 Or42a Or63a Ir76b Or67d Or42b Or33a Khc Or9a DCX-EMAP Or1a X11Lbeta
Or92a Or65c Or85d Or74a Or65b Or85e ppk ATP8B Girdin Or65a Or46a Or56a Or82a Or24a Or49a Ir64a Or59b Grd Or19b Or45b Shaw Lrrk Shawl Or2a Ir84a
Or85a inaE Or59c Or85b VGAT

GO term: dendrite
A neuron projection that has a short, tapering, morphology. Dendrites receive and integrate signals from other neurons or from sensory stimuli, and conduct nerve impulses towards the axon or the cell body. In most neurons, the impulse is conveyed from dendrites to axon via the cell body, but in some types of unipolar neuron, the impulse does not travel via the cell body.
Identifier: GO:0030425
Parent terms: is a neuron projection; part of dendritic tree
Child terms with annotated genes: dendrite membrane (69); dendrite cytoplasm (3); dendritic spine (8); dendritic shaft (1); dendrite terminus (3); sensory dendrite (15); proximal dendrite (2)
